phosphomannomutase activity
Sus scrofa, Gene Ontology annotations

Catalysis of the reaction: alpha-D-mannose 1-phosphate = D-mannose 6-phosphate.

Identifier: GO:0004615
Parent terms: is a intramolecular phosphotransferase activity
Aspect: molecular function
Evidence codes: IBA biological aspect of ancestor; IEA electronic annotation

Genes annotated directly (3):
- A0A287AHT6: enables, IEA; IBA
- PMM1 (phosphomannomutase 1): enables, IEA; IBA
- PMM2 (phosphomannomutase 2): enables, IEA
